Set: Pirfenidone
Species: Homo sapiens
Database: Enrichr library MAGMA Drugs and Diseases
Set type: genes mapped to variants associated with a trait
Resource: https://github.com/nybell/drugsets/tree/main/DATA/GENESETS

Genes (9):
- CYP1A2 (cytochrome P450 family 1 subfamily A member 2)
- TNF (tumor necrosis factor)
- FURIN (furin, paired basic amino acid cleaving enzyme)
- HSD17B10 (hydroxysteroid 17-beta dehydrogenase 10)
- MAPK14 (mitogen-activated protein kinase 14)
- MAPK13 (mitogen-activated protein kinase 13)
- MAPK12 (mitogen-activated protein kinase 12)
- TGFB1 (transforming growth factor beta 1)
- MAPK11 (mitogen-activated protein kinase 11)
